Spastic ataxia
Homo sapiens, Human Phenotype Ontology gene annotations

Identifier: HP:0002497
Parent terms: is a Ataxia

Genes with this phenotype in their diseases (21):
- SPG7 (SPG7 matrix AAA peptidase subunit, paraplegin): hereditary spastic paraplegia 7 (OMIM:607259, 33/42)
- MTPAP (mitochondrial poly(A) polymerase): spastic ataxia 4 (OMIM:613672)
- TBCE (tubulin folding cofactor E): Early-onset progressive encephalopathy-spastic ataxia-distal spinal muscular atrophy syndrome (ORPHA:496756, very frequent)
- CACNA1G (calcium voltage-gated channel subunit alpha1 G): spinocerebellar ataxia type 42 (OMIM:616795)
- AFG3L2 (AFG3 like matrix AAA peptidase subunit 2): spastic ataxia 5 (OMIM:614487)
- TANC2 (tetratricopeptide repeat, ankyrin repeat and coiled-coil containing 2): intellectual developmental disorder with autistic features and language delay, with or without seizures (OMIM:618906, 5/13)
- SACS (sacsin molecular chaperone): Charlevoix-Saguenay spastic ataxia (OMIM:270550)
- HTRA1 (HtrA serine peptidase 1): Cerebral autosomal recessive arteriopathy-subcortical infarcts-leukoencephalopathy (ORPHA:199354, frequent)
- MARS2 (methionyl-tRNA synthetase 2, mitochondrial): spastic ataxia 3 (OMIM:611390); Autosomal recessive spastic ataxia with leukoencephalopathy (ORPHA:314603, very frequent)
- LRP4 (LDL receptor related protein 4): sclerosteosis 2 (OMIM:614305, 1/2)
- DARS2 (aspartyl-tRNA synthetase 2, mitochondrial): Leukoencephalopathy with brain stem and spinal cord involvement-high lactate syndrome (ORPHA:137898, frequent)
- TUBB3 (tubulin beta 3 class III): Cortical dysgenesis with pontocerebellar hypoplasia due to TUBB3 mutation (ORPHA:300570, frequent)
- CAPN1 (calpain 1): autosomal recessive spastic paraplegia type 76 (OMIM:616907, 2/2)
- KIF1C (kinesin family member 1C): Autosomal spastic paraplegia type 58 (ORPHA:397946, very frequent); spastic ataxia 2 (OMIM:611302)
- PRDM8 (PR/SET domain 8): early-onset Lafora body disease (OMIM:616640)
- VAMP1 (vesicle associated membrane protein 1): spastic ataxia 1 (OMIM:108600); Autosomal dominant spastic ataxia type 1 (ORPHA:251282, frequent)
- ATP5F1A (ATP synthase F1 subunit alpha): mitochondrial complex V (ATP synthase) deficiency, nuclear type 4A (OMIM:620358, 1/3)
- TUBA4A (tubulin alpha 4a): spastic ataxia 11, autosomal dominant (OMIM:621226, 3/3)
- MMADHC (metabolism of cobalamin associated D): methylmalonic aciduria and homocystinuria type cblD (OMIM:277410); Homocystinuria-megaloblastic anemia cblD type (OMIM:620952, 1/1)
- GDAP2 (ganglioside induced differentiation associated protein 2): spinocerebellar ataxia, autosomal recessive 27 (OMIM:618369, 1/2)
- GLRX5 (glutaredoxin 5): spasticity-ataxia-gait anomalies syndrome (OMIM:616859)
